Organism: Homo sapiens
Source: DoRothEA
Confidence scale: A (highest, curated) to E (lowest, predicted from motifs or co-expression)

Confidence C, positive mode of regulation (51):
DIP2C, ESCO2, PRKCE, FTO, VASP, MIDEAS, DOCK4, TPD52L1, PRPF31, VAMP7, DENND1A, PRDM11, PCBP1, PNPLA6, DNAJB6, FRMD4A, MED13L, DGKI, ITPR1, FNDC3B, WWC1, FBXL19, RPTOR, PLEC, OSBP2,
RABGAP1L, PDE4A, LMNA, PRKN, MSI2, SPTBN1, TARBP1, MRPS22, MGRN1, CEP162, ZMIZ1, MAP4K4, USP7, PACRG, DPYSL5, CTIF, SLC38A1, KCNN3, NUCB1, TALDO1, GATAD2A, CDYL, SYN3, NCOA1, DLG4,
PARD3

Transcription factor: ZNF143 (zinc finger protein 143)
